Organism: Mus musculus
Source: miEAA, GO Annotations indirect mature

microRNAs (5):
mmu-miR-1306-5p, mmu-miR-702-3p, mmu-miR-3065-5p, mmu-miR-1930-5p, mmu-miR-126a-3p

microRNA set: cargo adaptor activity (GO:0140312)
